Organism: Mus musculus
Source: Enrichr library Allen Brain Atlas
Set type: genes expressed above or below the brain average in a brain structure
Resource: http://www.brain-map.org/

Up-regulated or higher (301):
Slc35h1, Cdkn1a, Bdnf, Dach2, Antxr2, Faf2, Cyb5r2, H1f6, Slc10a1, Phactr3, Nr4a1, Tesmin, Ccr5, Opn1sw, Stk40, Gale, Fosb, Hoxb4, Arhgap32, Fgf8, Slx4, Oxct1, Sypl2, Fst, Gipc2,
Jsrp1, Upk2, Kcnq5, Ltk, Lsm6, Tiparp, Hdlbp, Unc45a, Hkdc1, C2ORF80, Fbxl12, Trib1, Mrps34, Prex1, Dusp6, Arl16, Hddc3, Camk1g, Ttc21b, Mmgt1, Cer1, Dusp3, Ywhaz, Clps, Zfp771,
Ulk3, Impdh1, Ap4s1, Nherf4, Egr2, Tmem11, Nptx2, Smpd1, Neurog1, Ccdc59, Fbxo41, Tacr2, Arfrp1, Camp, Adrb1, Spag9, Mapt, Zfp281, Cfap251, Rdm1, Psd3, Hrh2, Efna5, Sgsm1, Spag5,
Anks6, Tra2a, Dhh, C17ORF53, KIAA1244, Hes5, Clstn3, Gipc1, Rab11fip4, Frmd6, Cbr3, Tnfrsf19, Cct7, Gpa33, Ptges3l, CXORF56, Tsga10, Fyb1, Meis3, Rhbdl3, Rhoc, Elovl2, Sytl2, Crybb1, Ttc13,
Fos, Gadd45b, Snap29, Syt8, Popdc2, Pim3, Vsig4, Apbb1, Hmgcr, Tgm4, Cd2bp2, Sec11a, Dennd5b, Nectin3, Hoxc12, Hacd2, Mylk3, Tgfbr1, Bpifb2, C9ORF116, Nectin1, Dscc1, Bpifb3, Lingo2, Septin1,
Nr0b1, Pak5, Smyd5, Snx14, Safb, Upb1, Lamc2, Zbtb45, Bsn, Lratd2, KIAA1462, Slc27a5, Smtnl1, Insm2, Rundc1, Net1, Hoxa5, Capn10, Sil1, Stx1b, Sort1, Cux2, Fgf5, Dvl2, Ppp1r3f,
Kcnh3, Ptpn5, Cdh12, Flad1, Gapdh, Rack1, Prr3, Ppm1l, Pdgfb, Dcbld2, Hnrnpab, Dio2, Il18r1, Atp12a, Ptbp1, Bmal1, Cntn3, Mef2d, Nlrp2, Vgll4, Smpdl3b, C2ORF70, Akap7, Vps13a, Doc2a,
Ticam2, Pitpnm2, Zic4, Kcna6, Jpt2, Srd5a2, Afap1l1, Sox18, Ppme1, Etv2, Setd1a, CLEC18B, Per1, Myl4, Slc9a9, Zdhhc16, Ppat, Bmf, Ntm, Scarf1, Dctn6, Ebi3, Susd5, Atpaf2, Asf1a,
Cyfip2, Exosc10, Fadd, R3hdm2, Spats2l, Cxadr, Prag1, Cdipt, Ddx50, Arid5b, Exoc5, Slc39a8, Pigh, Bicra, Ccdc90b, Rpe65, Cd34, Tcf20, Ccdc159, Psmc3ip, Actr10, Mical2, Sox17, Tg, Rgs7,
Zfand3, Iqcf5, Slc14a2, Igsf9b, Dusp14, Pfkm, Atxn1, Il17a, Gpi1, Ankrd34a, Cenpb, Zfp74, Bhlhe40, Dnajc6, Fgf1, Cggbp1, Tmed9, Smarca4, Engase, Nalf1, Shank2, Satb1, Ptpn23, Nup160, Txlnb,
Plp2, Cbx1, Capzb, Glt8d2, Kcne3, Sfxn3, Stard8, Raph1, Sh2b2, LOC102723903, Ubtd2, Tada3, Chmp4c, Tnrc18, Rhbdl2, S1pr4, Cdh19, Lrrtm2, Tmem59, Nemp1, Pcsk1, Sgk2, Bcas2, Kctd15, Tsga10ip,
Dync2i1, Or14j1, Fgf6, Slc12a5, Sirt6, Ccn1, Hrh1, Ptn, Cnn2, Fhip1b, Septin8, Mybl1, Fzd1, Irs2, Hhipl1, Rflnb, Atp1a1, Il17ra, Atrx, Wnt10a, Ncoa5, Abraxas1, Cd3g, Dact2, Nfix,
C21ORF2

Down-regulated or lower (300):
Ebf3, Acaa2, Cryab, Acss3, Slc25a24, Mepce, Ankfn1, Slc6a13, Qdpr, Ctxn2, Kank4, Wdr27, Vit, Slc26a2, Adcy7, Lgals8, Mgarp, Galnt1, Lrch1, Tmprss12, P2ry10, Ptgr2, Fahd1, Gal, Cmtm5,
Slc5a3, Elovl5, Slc39a12, Dus4l, Nlrp9b, Abhd3, Nrap, Tmub1, Lrrc46, Samhd1, Fam53a, Ctnna3, Gpr37, Ddah2, Htr2c, Cd74, Slc6a12, Ugt2b5, Tanc1, Nell1, Kctd9, Tppp3, Tas1r2, Tnni1, Gtf3c2,
Msl1, Asb15, Gjc3, Pigp, Srebf1, Amy2b, Alkbh3, Cav1, Sox13, Fam124b, C1ORF53, Edem1, Adamts12, Gmds, Gfra1, Ppcs, Tmem176a, Nts, Gltp, Ca2, Dscam, Svopl, Ppm1n, Bambi, Ufsp1,
Zng1, Prr5l, Mdc1, Npc1, Ostc, Hmga1, Gmps, Ampd3, Nup210l, Plekhn1, Nuf2, Idh2, Usp54, Ifit1, Rfxank, Get1, Catsper3, Drd5, Ift52, C1ORF189, Pdik1l, Pcbp3, Abcd4, Kcnj13, Eddm3b,
Mvk, Fblim1, Plaat5, Irf1, C19ORF24, Dlk1, Vegfd, Top3b, Zfp423, Tnn, Mmp9, C1ORF115, Chpt1, Sgpp1, Katna1, Pigv, Clhc1, C8ORF37, Oprm1, Ndufaf2, Traf3ip2, D2hgdh, Smoc1, Dbi, Entpd2,
Tmem63a, Itga10, Txnip, Mtss1, Adi1, Glb1l3, Ccl28, Rpl18a, Rtp2, LOC730159, Cdk18, Slc41a3, Or4m1, Slc4a2, Gpn3, Ears2, Arl6, Shh, Fgfr1, Twsg1, Maob, Zup1, Tbxas1, Mpnd, Ca14,
P4ha2, Wfdc8, Dnaja4, Ldlr, Plekhf2, Plbd1, Or11h6, Dtna, Styxl2, Tspan4, Atg4a, Akr1d1, Lss, Mtap, Abcg2, Rasgrp3, Cnn1, Or4c3, Pgm1, Rnf151, Ankrd22, Prkca, Vcl, Capza1, Kdelr2,
Dgka, Capza3, Tram2, Sec24d, Rec8, Calr3, Slamf9, Or1n2, Tmem117, Txndc5, Rhbdf2, C1ORF74, Jmjd8, Slc17a6, Adam28, Ttll4, Sema3d, Lyzl1, Rimkla, Ppih, Elmo3, Snx20, Ddc, Chst2, Pacrgl,
Foxa1, Tbc1d4, Inpp4b, Plin1, Scpep1, Akr1b10, Kcne4, Mia2, Cdrt4, Amigo2, Pgm3, Fgd6, Als2, Elof1, Asf1b, Slfnl1, Krt17, Glo1, Cr2, C2cd2, Ogg1, Ret, Plk3, Cd5l, Mmut,
Entpd5, Selenop, Slc6a9, Cass4, Appbp2, Upk1b, Me2, Dytn, Hopx, Pts, Efemp1, Sec31b, Zbtb20, C16ORF62, Olfml1, Mapk12, Slc8a3, Rgs3, Parva, Pou2f1, Rfk, SERPINB1, Mthfd2l, Ifrd2, Prelid3b,
Bbox1, Slc26a11, Aaas, Dcbld1, Tmem53, Kctd21, Arhgef10, Fgl1, Clvs2, Cyp2e1, Tshr, Tlr8, Rrad, Mylk, Pigf, Me1, Fa2h, Sox5, Gfap, Col11a1, Ap3s2, Riok1, Tnk1, Rftn1, Srbd1,
Lamb2, Cndp1, Nmb, H1f8, Tmpo, Pfn4, Tmem38b, Pkd2l2, Col5a2, Aqp4, Arpc2, Trmt11, Zfp618, Zfp474, Pbx3, Slc16a4, Kcnk7, Tmem186, Phactr2, Peli2, Cd69, Plekhh1, Ndufaf1, Krtcap2, CSHL1

Gene set: Anteromedial visual area, layer 5
